Organism: Homo sapiens
Source: Human Phenotype Ontology gene annotations

Genes with this phenotype in their diseases (27):
- ACAD9 (acyl-CoA dehydrogenase family member 9): Acyl-CoA dehydrogenase 9 deficiency (ORPHA:99901, frequent)
- ACADM (acyl-CoA dehydrogenase medium chain): Medium chain acyl-CoA dehydrogenase deficiency (ORPHA:42, frequent)
- ALG14 (ALG14 UDP-N-acetylglucosaminyltransferase subunit): congenital myasthenic syndrome 15 (OMIM:616227, 2/2); Congenital myasthenic syndrome with glycosylation defect (ORPHA:353327, frequent)
- ALG2 (ALG2 alpha-1,3/1,6-mannosyltransferase): congenital myasthenic syndrome 14 (OMIM:616228, 5/5); Congenital myasthenic syndrome with glycosylation defect (ORPHA:353327, frequent)
- CASQ1 (calsequestrin 1): Tubular aggregate myopathy (ORPHA:2593, very frequent)
- CASR (calcium sensing receptor): Autosomal dominant hypocalcemia (ORPHA:428, very frequent)
- CHAT (choline O-acetyltransferase): congenital myasthenic syndrome 6 (OMIM:254210, 5/5)
- CHRNA1 (cholinergic receptor nicotinic alpha 1 subunit): myasthenic syndrome, congenital, 1A, slow-channel (OMIM:601462, 4/4)
- CHRNB1 (cholinergic receptor nicotinic beta 1 subunit): congenital myasthenic syndrome 2A (OMIM:616313, 1/1)
- CHRND (cholinergic receptor nicotinic delta subunit): congenital myasthenic syndrome 3B (OMIM:616322, 1/1)
- CHRNE (cholinergic receptor nicotinic epsilon subunit): congenital myasthenic syndrome 4C (OMIM:608931, 20/20); congenital myasthenic syndrome 4A (OMIM:605809)
- COLQ (collagen like tail subunit of asymmetric acetylcholinesterase): congenital myasthenic syndrome 5 (OMIM:603034, 12/12)
- DOK7 (docking protein 7): congenital myasthenic syndrome 10 (OMIM:254300)
- DPAGT1 (dolichyl-phosphate N-acetylglucosaminephosphotransferase 1): congenital myasthenic syndrome 13 (OMIM:614750); Congenital myasthenic syndrome with glycosylation defect (ORPHA:353327, frequent)
- GFPT1 (glutamine--fructose-6-phosphate transaminase 1): congenital myasthenic syndrome 4C (OMIM:608931, 20/20); congenital myasthenic syndrome 12 (OMIM:610542); Congenital myasthenic syndrome with glycosylation defect (ORPHA:353327, frequent)
- GMPPB (GDP-mannose pyrophosphorylase B): Congenital myasthenic syndrome with glycosylation defect (ORPHA:353327, frequent)
- GNA11 (G protein subunit alpha 11): Autosomal dominant hypocalcemia (ORPHA:428, very frequent)
- MUSK (muscle associated receptor tyrosine kinase): congenital myasthenic syndrome 4C (OMIM:608931, 20/20); congenital myasthenic syndrome 9 (OMIM:616325, 1/1)
- ORAI1 (ORAI calcium release-activated calcium modulator 1): Tubular aggregate myopathy (ORPHA:2593, very frequent)
- PLEC (plectin): Epidermolysis bullosa simplex with muscular dystrophy (ORPHA:257, occasional)
- RYR1 (ryanodine receptor 1): Congenital myopathy with myasthenic-like onset (ORPHA:424107, very frequent)
- SCN4A (sodium voltage-gated channel alpha subunit 4): congenital myasthenic syndrome 16 (OMIM:614198, 1/1)
- SLC25A1 (solute carrier family 25 member 1): myasthenic syndrome, congenital, 23, presynaptic (OMIM:618197, 3/3)
- SLC34A2 (solute carrier family 34 member 2): Pulmonary alveolar microlithiasis (ORPHA:60025, occasional)
- SLC5A7 (solute carrier family 5 member 7): congenital myasthenic syndrome 20 (OMIM:617143, 3/5)
- SNAP25 (synaptosome associated protein 25): congenital myasthenic syndrome 18 (OMIM:616330, 1/1)
- STIM1 (stromal interaction molecule 1): Tubular aggregate myopathy (ORPHA:2593, very frequent)

Genes in whose patients this phenotype was looked for and not seen (1):
- PTCRA (pre T cell antigen receptor alpha): immunodeficiency 126, susceptibility to (OMIM:620931, 0/1)

Further genes annotated to more specific terms (84):
ABCD3, ACTA1, ADSS1, ANG, ANXA11, ATRX, ATXN2, BRAF, CACNA1S, CCNF, CDH23, CFAP410, CFL2, CHCHD10, CHMP2B, COA8, DAO, DCTN1, DES, DKK1, ERBB4, FIG4, FKRP, FLNC, FUS,
GIPC1, GLE1, GLT8D1, HACD1, HINT1, HNRNPA1, ITGA7, KBTBD13, KCNE3, KCNK9, KLHL41, LARGE1, LDB3, LMOD3, LPIN1, LRP12, MAP3K20, MATR3, MT-CO1, MT-CO3, MTM1, MYL2, MYPN, NEB, NEFH,
NEK1, NGLY1, NOTCH2NLC, NR3C1, NUTM2B-AS1, OBSCN, OPTN, PFN1, POMT1, POMT2, PRPH, RILPL1, RNASEH1, RRM2B, SELENON, SLC18A3, SOD1, SQSTM1, SYNE1, TAF15, TARDBP, TBK1, TFG, TOE1, TP53,
TPM2, TPM3, TREM2, UBQLN2, UNC13A, USP48, USP8, VAPB, VCP

Phenotype: Fatigable weakness
A type of weakness that occurs after a muscle group is used and lessens if the muscle group has some rest. That is, there is diminution of strength with repetitive muscle actions.
Identifier: HP:0003473
Synonyms: Fatigable weakness of limb muscles; Generalised muscle weakness due to defect at the neuromuscular junction; Generalized muscle weakness due to defect at the neuromuscular junction; Myasthenia; Myasthenic weakness; Proximal muscle weakness due to defect at the neuromuscular junction
Parent terms: is a Muscle weakness; is a Abnormal synaptic transmission at the neuromuscular junction
Child terms with annotated genes: Fatigable weakness of bulbar muscles (60); Fatigable weakness of respiratory muscles (44); Fatigable weakness of skeletal muscles (33)
